Organism: Homo sapiens
Source: Enrichr library PFOCR Pathways 2023
Set type: genes read from a pathway figure of a published paper
Resource: https://pfocr.wikipathways.org/

Genes (9):
BCL2A1A, NF1, BCL2A1, MITF, CDK2, BCL2A1B, CDK4, BCL2A1D, BRAF

Set: PMC4846800 F2
Study: PMC4846800
